# Insulin Signaling(Homo sapiens)

Organism: Homo sapiens
Source: Harmonizome dataset WikiPathways Pathways 2014
Set type: pathway

Genes (163):
RAB4A, GYS2, MAPK7, PTEN, PTPN11, SHC3, PRKAA2, MAPK9, RHOQ, EIF4EBP1, FLOT1, STX4, SNAP25, LOC100996792, INPP4A, SGK3, RPS6KA6, MAPK13, IRS1, MAPK8, PIK3R4, IRS2, RAPGEF1, MAPK11, STXBP2,
SNAP23, PRKCB, MAP2K1, SORBS1, MAP4K2, PIK3C3, PRKAA1, CAP1, MAP3K9, MAP4K1, PRKCA, MAPK6, RRAD, MAPK14, RPS6KB1, SOS2, STXBP1, KIF3A, PRKCD, MTOR, KIF5B, SOS1, ARF1, IRS4, RHEB,
IKBKB, MAP3K13, PFKL, MAP4K4, SHC2, MAP3K12, MAP3K3, EHD2, RPS6KB2, GRB10, REG1A, SOCS3, CYTH3, MIR3620, SGK1, TBC1D4, MAPK12, FOXO3, PRKCZ, PTPRF, RAC2, LIPE, MAP2K7, INSR, PTPN1,
MYO1C, AKT2, GRB14, ENPP1, JUN, GYS1, FLOT2, PRKCQ, ELK1, PIK3CD, MAP2K3, C8orf44-SGK3, SH2B2, EHD1, MAP3K2, TRIB3, RPS6KA4, MAP3K8, TSC1, MAP2K6, MAPK4, PIK3C2A, MAP3K10, EGR1, HRAS,
SGK2, MAP4K5, SLC2A4, CBL, PIK3R1, SOCS1, GAB1, MAP4K3, MAPK10, PDPK1, MAP2K5, MAP3K6, RPS6KA5, SLC2A1, MAP2K2, MAPK1, CRK, CBLB, STXBP4, AKT1, RPS6KA1, MAPK3, PRKCI, VAMP2, RHOJ,
ARHGAP33, INPPL1, IGF1R, GSK3B, PIK3CA, RAF1, PIK3CG, MAP3K1, PPP1R3A, STXBP3, GRB2, RPS6KA2, SHC1, GSK3A, SPHAR, MAP3K7, EIF4E, MAP3K4, GYG1, ARF6, MAP2K4, RAC1, TSC2, MAP3K11, PRKCH,
PIK3C2G, FOS, PIK3R2, PFKM, MAP3K5, SRF, PIK3R3, MINK1, PIK3CB, RPS6KA3, XBP1, FOXO1, CBLC

Link: http://www.wikipathways.org/instance/WP481_r82731
